Organism: Homo sapiens
Source: Enrichr library Jensen TISSUES
Set type: genes or proteins expressed in a tissue or cell type
Resource: http://tissues.jensenlab.org/

Genes (22):
- ACRBP (acrosin binding protein)
- BDH1 (3-hydroxybutyrate dehydrogenase 1)
- BDH2 (3-hydroxybutyrate dehydrogenase 2)
- BRD1 (bromodomain containing 1)
- DNAJC21 (DnaJ heat shock protein family (Hsp40) member C21)
- GPX5 (glutathione peroxidase 5)
- KRT77 (keratin 77)
- LYZL4 (lysozyme like 4)
- MSMB (microseminoprotein beta)
- NFYC (nuclear transcription factor Y subunit gamma)
- NT5C1B (5'-nucleotidase, cytosolic IB)
- PDHB (pyruvate dehydrogenase E1 subunit beta)
- RAB2A (RAB2A, member RAS oncogene family)
- RNASE8 (ribonuclease A family member 8)
- ROPN1 (rhophilin associated tail protein 1)
- SHMT1 (serine hydroxymethyltransferase 1)
- SLC49A4 (solute carrier family 49 member 4)
- SPAG9 (sperm associated antigen 9)
- SS18 (SS18 subunit of BAF chromatin remodeling complex)
- SUCLA2 (succinate-CoA ligase ADP-forming subunit beta)
- TOB1 (transducer of ERBB2, 1)
- ZPBP (zona pellucida binding protein)

Set: Awn
